Phenotype: resistance to chemicals: decreased (EDTA)
Species: Candida albicans SC5314
Database: Candida Genome Database phenotype annotations
Parent terms: is a resistance to chemicals: decreased

Genes whose perturbation gives this phenotype (2):
- CSR1 (Csr1p): null, homozygous diploid, systematic mutation set, severely sensitive PMID:20041210
- RIM101 (alkaline-responsive transcriptional regulator): null, homozygous diploid, systematic mutation set, strongly sensitive PMID:20041210
